# NAD binding

Organism: Candida tropicalis MYA-3404
Source: Gene Ontology annotations
Aspect: molecular function
Evidence codes: IEA electronic annotation

Binding to nicotinamide adenine dinucleotide, a coenzyme involved in many redox and biosynthetic reactions; binding may be to either the oxidized form, NAD+, or the reduced form, NADH.

Genes annotated directly: enables, IEA (29):
- ARG5,6 (bifunctional acetylglutamate kinase/N-acetyl-gamma-glutamyl-phosphate reductase)
- CTRG_00534 (formate dehydrogenase)
- CTRG_01254 (uncharacterized protein)
- CTRG_02838 (formate dehydrogenase)
- CTRG_03872 (uncharacterized protein)
- CTRG_03881 (uncharacterized protein)
- CTRG_04328 (D-mandelate dehydrogenase-like dehydrogenase)
- CTRG_04333 (D-mandelate dehydrogenase-like dehydrogenase)
- CTRG_05319 (formate dehydrogenase)
- CTRG_05359 (formate dehydrogenase)
- FDH1 (formate dehydrogenase (NAD+))
- GPD1 (glycerol-3-phosphate dehydrogenase (NAD(+)))
- GPD2 (Gpd2p)
- HIS4 (trifunctional histidinol dehydrogenase/phosphoribosyl-AMP cyclohydrolase/phosphoribosyl-ATP diphosphatase)
- HOM2 (aspartate-semialdehyde dehydrogenase)
- HST1 (histone deacetylase)
- HST2 (histone deacetylase)
- IDH1 (isocitrate dehydrogenase (NAD(+)))
- IDH2 (isocitrate dehydrogenase (NAD(+)))
- IDP1 (isocitrate dehydrogenase (NADP(+)))
- IDP2 (isocitrate dehydrogenase (NADP(+)))
- IFM3 (Ifm3p)
- LEU2 (3-isopropylmalate dehydrogenase)
- LYS12 (homoisocitrate dehydrogenase)
- MAE1 (malate dehydrogenase (oxaloacetate-decarboxylating))
- NDH51 (Ndh51p)
- NUC2 (Nuc2p)
- SER33 (phosphoglycerate dehydrogenase)
- TDH3 (glyceraldehyde-3-phosphate dehydrogenase (phosphorylating))

Further genes annotated to more specific terms (3):
CTRG_04673, SIR2, HST3

Identifier: GO:0051287
Synonyms: nicotinamide adenine dinucleotide binding
Parent terms: is a adenyl nucleotide binding
Child terms with annotated genes: NAD+ binding (5)
